Organism: Homo sapiens
Source: Gene Ontology annotations
Aspect: molecular function
Evidence codes: IBA biological aspect of ancestor; IDA direct assay; TAS traceable author statement

Genes annotated directly (3):
- DUSP10 (dual specificity phosphatase 10): enables, IDA PMID:10391943; IBA
- DUSP2 (dual specificity phosphatase 2): enables, TAS PMID:8107850
- DUSP4 (dual specificity phosphatase 4): enables, IDA PMID:7535768

Genes annotated directly: enables, IBA (5):
DUSP16, DUSP6, DUSP7, DUSP8, DUSP9

GO term: protein tyrosine/threonine phosphatase activity
Catalysis of the reactions: protein threonine phosphate + H2O = protein threonine + phosphate; and protein tyrosine phosphate + H2O = protein tyrosine + phosphate.
Identifier: GO:0008330
Parent terms: is a phosphoprotein phosphatase activity
